Gene list: Involuntary jerking movements
Species: Homo sapiens
Database: Enrichr library DisGeNET
Set type: genes associated with a disease
Resource: https://www.disgenet.org

Genes (122):
ABCA7, ADRA2B, ADSL, AFG3L2, AMT, AP5Z1, APP, ARX, ASAH1, ATM, ATP13A2, ATXN2, BSCL2, CACNA1B, CARS2, CCDC88A, CDKL5, CHD2, CHMP2B, CLN3, CLN5, CLN6, CLN8, CNTN2, CPLX1,
CSTB, CTNND2, CTSF, CYP27A1, DAB1, DDC, DNM1, DRD2, EPM2A, FARS2, FRRS1L, GABRB3, GAMT, GBA1, GCSH, GLDC, GLRA1, GLRB, GLYCTK, GOSR2, GPHN, GRIN2B, GUF1, HIBCH, KCNA2,
KCNC1, KCND3, KCNQ2, KCNQ3, KCTD17, LIAS, LMNB2, MAPK10, MECP2, MECR, MT-TF, MT-TI, MT-TK, MT-TL1, MT-TP, NAGA, NEU1, NHLRC1, NME1, NOL3, NTRK2, PIGA, PLCB1, PLPBP, PNPO,
POLG, POMGNT1, PPT1, PRDM8, PRNP, PRRT2, PSAP, PSEN1, PSEN2, PURA, QDPR, RFT1, SC5D, SCARB2, SCN1A, SCN2A, SCN8A, SDHA, SDHAF1, SDHD, SERPINI1, SGCE, SIK1, SLC25A22, SLC52A2,
SLC52A3, SLC6A5, SNCA, SORL1, SPTAN1, ST3GAL3, ST3GAL5, STAMBP, STXBP1, TAF1, TBC1D24, TBP, TH, TOE1, TOMM40, TPP1, TREM2, TSEN54, TSPYL1, TWNK, TYROBP, ZNHIT3
